Organism: Homo sapiens
Source: Gene Ontology annotations
Aspect: molecular function
Evidence codes: IBA biological aspect of ancestor; IEA electronic annotation

Genes annotated directly (1):
- SLC28A3 (solute carrier family 28 member 3): enables, IBA; IEA

GO term: purine-specific nucleoside:sodium symporter activity
Enables the transfer of a solute or solutes from one side of a membrane to the other according to the reaction: purine(out) + Na+(out) = nucleoside(in) + Na+(in).
Identifier: GO:0015390
Parent terms: is a solute:sodium symporter activity
